Organism: Homo sapiens
Source: Enrichr library Rare Diseases AutoRIF Gene Lists
Set type: genes associated with a disease
Resource: https://amp.pharm.mssm.edu/geneshot/

Genes (18):
ASL, BCS1L, CAPS, CRB3, CRP, FTL, GCNT2, GPI, HAMP, HFE, HJV, PIGA, RB1, SDHB, SLC40A1, STAR, TFR2, TPO

Gene set: Hyperferritinemia cataract syndrome
